PD-1 Signaling R-HSA-389948
Homo sapiens, Enrichr library Reactome 2022

Set type: genes taking part in a curated pathway
Resource: https://reactome.org/download-data

Genes (21):
LCK, CD247, CD274, HLA-DRB1, PDCD1LG2, HLA-DPA1, HLA-DRB5, HLA-DRB4, CD3E, CD3D, HLA-DQA2, HLA-DRB3, CD4, TARP, HLA-DQA1, CSK, HLA-DRA, PDCD1, PTPN6, HLA-DQB2, PTPN11
